calcium:monoatomic cation antiporter activity involved in regulation of postsynaptic cytosolic calcium ion concentration (GO:1905060)
Rattus norvegicus, miEAA, GO Annotations indirect mature

microRNAs (1):
rno-miR-1-3p
